Set: TG(24:1(15Z)/20:4(5Z,8Z,11Z,14Z)/22:2(13Z,16Z))
Species: Homo sapiens
Database: Harmonizome dataset HMDB Metabolites of Enzymes
Link: http://www.hmdb.ca/metabolites/HMDB52227
Set type: metabolite
Association: protein-metabolite associations by manual literature curation
Measurement: association by literature curation

Genes (34):
- APOA1 (apolipoprotein A1)
- APOA4 (apolipoprotein A4)
- APOA5 (apolipoprotein A5)
- APOB (apolipoprotein B)
- APOC3 (apolipoprotein C3)
- APOE (apolipoprotein E)
- CD36 (CD36 molecule (CD36 blood group))
- CEL (carboxyl ester lipase)
- CES1 (carboxylesterase 1)
- CETP (cholesteryl ester transfer protein)
- CPT1A (carnitine palmitoyltransferase 1A)
- CPT1B (carnitine palmitoyltransferase 1B)
- CPT2 (carnitine palmitoyltransferase 2)
- DGAT1 (diacylglycerol O-acyltransferase 1)
- DGAT2 (diacylglycerol O-acyltransferase 2)
- LIPA (lipase A, lysosomal acid type)
- LIPC (lipase C, hepatic type)
- LIPE (lipase E, hormone sensitive type)
- LIPF (lipase F, gastric type)
- LIPG (lipase G, endothelial type)
- LPL (lipoprotein lipase)
- MGLL (monoglyceride lipase)
- MOGAT1 (monoacylglycerol O-acyltransferase 1)
- MOGAT2 (monoacylglycerol O-acyltransferase 2)
- MOGAT3 (monoacylglycerol O-acyltransferase 3)
- MTTP (microsomal triglyceride transfer protein)
- P4HB (prolyl 4-hydroxylase subunit beta)
- PLB1 (phospholipase B1)
- PNLIP (pancreatic lipase)
- PNLIPRP1 (pancreatic lipase related protein 1)
- PNLIPRP2 (pancreatic lipase related protein 2 (gene/pseudogene))
- PNPLA3 (patatin like domain 3, 1-acylglycerol-3-phosphate O-acyltransferase)
- PNPLA4 (patatin like domain 4, phospholipase and triacylglycerol lipase)
- SLC27A1 (solute carrier family 27 member 1)
